Kinase: TNK2 (tyrosine kinase non receptor 2)
Species: Homo sapiens
Database: KEA3, STRING library
Content: functional partners from STRING

Associated proteins (698):
HSPA4, RERE, NUDC, PHLPP1, HDAC8, RAB4B, H4C9, ACVR1C, NPHP1, ARL9, ABCA8, LRCH3, NTRK3, DCLK2, MAP3K10, IRS2, RHOG, RHOB, DMPK, MUC4, CDK11A, DUSP6, RALB, DOCK9, MKNK2,
PTPN1, ROCK1, PTEN, RALA, MAN2C1, MAGI1, SACK1H, ARL4D, SMARCD3, KANSL1L, SIRT3, HSD17B1, ARHGAP1, SETDB1, SRSF3, ARF5, RHOQ, MCF2, CSF3R, EPHA4, RAP1B, COPB1, SRSF6, HSPA9, AP2S1,
ZFYVE28, SAMD4A, PSME3, BMPR1A, TRRAP, AXL, CHRM3, MAGI3, PITX1, SIRT1, TM4SF19, DIRAS2, FRMD1, SLC27A3, FRK, GALT, YIPF7, SCRIB, RUBCNL, CHRM2, GP5, GRB2, ABL1, RAC2, ARF4,
ITGB7, H4C5, RAP2A, STXBP1, FGD1, LCP1, CHRM5, WASL, PIGZ, PRPF19, PAK2, STXBP3, GALE, ARF3, GNG8, RIT1, PSMD1, ACVR1B, HDAC6, HMGB1, RHOH, RND1, DHX8, NCOA2, H4C4,
ARL17B, ANXA2, PLS3, GPRIN3, CTNNB1, TOM1L1, FCHO1, RHEB, HDAC1, NEK10, CIT, GNG5, RBM15, ABCA10, ARRDC1, IRS1, GUCY1B1, RASD1, TNKS2, THEM4, ARRB2, GNA11, RRAD, KCNA3, PTK2B,
PHLPP2, BRD2, SEC61B, SRMS, H3-7, ARL8A, EPHB4, JAK1, SOCS7, MAPK7, ROS1, GSK3A, EEA1, PRMT7, CLTCL1, PRKAG1, KCNA5, CDK5R2, SOX12, RNF6, DIRAS3, DIAPH2, PITX3, MED12L, SOX30,
HSPA1L, TARS3, NCOR1, GNG3, ATP8A1, PTK6, RAB12, ERBB2, RAB4A, GNG4, NAV1, RRAS, ANXA5, KMT2B, RUBCN, OPN5, ARF6, UBASH3B, NEDD4, NCOR2, CSPG4, INTS7, MAPK3, PATJ, ABL2,
ARL17A, RAB2A, JAK2, RHOD, RASL11A, PIK3R2, TFRC, MET, UBTF, HSPB1, ARL5A, EPHA3, GNG7, SRC, ACAP2, ROCK2, STAT5A, GNG11, FUS, PURA, MAN1C1, MMD, CDH1, STARD13, KAT5,
CACNA1A, DCLK1, GNG2, GPSM2, CRKL, GNA13, FER, NEK11, SEC61G, DHODH, BMPR1B, ENPP6, LYN, SLC25A5, KCNA2, RAF1, ARL13B, ARL6, INPPL1, HIP1R, SIAH1, TTK, EPHB2, LRCH1, TXK,
GUCY1A1, RHOT2, BTK, TNFSF10, PIK3CD, KAT2A, RAB39B, DIRAS1, YES1, CD28, RASD2, GNAQ, RHOA, PDK2, SAMD4B, IGF1R, ARL5B, NAMPT, LIPM, MAP4K5, RAB14, LRCH2, STKLD1, AKT2, CHRM4,
PIK3CA, MED12, H4C13, MERTK, H4C15, HSPA8, PTK7, MMD2, SNX33, ADNP2, RHOBTB1, RASGRF1, PIK3R3, TRIM62, CTTN, LMLN, RABL2A, MAP3K11, RAP2B, CBL, WAS, KLK3, PRSS55, WWP2, GEM,
HRAS, EPHB3, ITPKB, RND3, DNAJC27, NOTCH1, DNM1, MRPS31, SH2D1B, TNS1, MRAS, ACVR1, YEATS4, DUSP9, NCK2, ARL10, MAP2K7, CREBBP, STUB1, ARL14, FES, PTK2, H4C2, SYNJ1, SMC3,
CDC42, FRMD6, EPHB6, SOX2, SMARCD2, IL2, PLEK, ZNF148, LRRK2, KMT2A, PALS1, ESCO1, TMPRSS2, GNG13, TCF25, HSP90AB1, ICMT, NEDD9, RHEBL1, MAPKAPK3, ARL11, KIF4B, H4C12, BRDT, ITGA3,
AFAP1L1, RASL10A, RAB11B, STAT3, EPN1, CDK11B, ZNF609, PRKCZ, HMGB2, EGF, SCAND1, RRAS2, SIAH2, PSMD6, GUCY1A2, TGFBR1, CDK12, H4C1, KIT, PARP1, KMO, EPHA2, LIPA, RAC3, UBASH3A,
BRD3, ZDHHC19, FOXO3, H4C11, CRK, ATM, STS, TDP2, HCK, REM1, EPN2, CENPF, RAB11A, PLS1, ARL5C, SMR3B, GAS6, H4C6, HIPK2, NRAS, PCYT1A, PDK1, ARF1, H4C16, LMAN1L,
TP53, SLK, HSPA1B, AMOT, PRKDC, LRIG1, NGEF, SOCS4, ENHO, RAB25, STK4, INVS, PCYT1B, BCAR3, SIRT2, GAK, TRIM23, NEK8, ITSN1, RHOF, EP300, LCP2, AGO4, SIRT6, KCNC4,
NBR1, ACOX3, TP73, GTPBP4, HSH2D, DACT3, KCTD2, NEK6, EPHA6, RAB42, CLINT1, DTHD1, CLTC, NEK1, REM2, ANKS3, SPATA13, TACR3, SOX21, HDAC2, GRAPL, SNCA, CDC37, TMEM63C, KITLG,
PLCH2, GRAP2, RHOU, AXIN1, BRF1, CEMIP2, RHOBTB2, PTPRC, PKIG, PTPRJ, OPN4, KIFC2, HAX1, SCNN1D, INPP4B, ARL15, MTOR, TBP, PARD3, ERBB3, H4C3, FARSB, RABL2B, GAPDH, CDK10,
MUC20, TRIM50, SCYL2, ARHGEF4, GNA14, MAPK11, ENPP4, KAT7, PLEKHA6, CDK13, EPS15, MST1R, SPEN, SYNGAP1, EPHB1, SGIP1, H2BC21, ST6GAL1, KAT2B, AGAP4, RHOV, H4C14, FABP4, ARHGAP17, INSR,
ATN1, ARL4A, TRAPPC6A, ECD, DNM2, SDCCAG8, HDAC3, SOX8, NEK4, NDUFA9, RBPJ, GNGT1, BMX, RAB2B, CDC42BPG, AR, ARAF, HSPA1A, PGAM5, A1BG-AS1, CBLC, IKBKE, EPGN, SIRT4, WWC2,
BRAF, TRAPPC6B, MAP3K21, RHOJ, ST6GAL2, SQSTM1, CTLA4, PTPRE, CPLANE2, HEG1, KAT6A, CASP3, ARL4C, DUSP7, BLK, CTPS2, AKT3, CSK, ENPP5, MAPKAPK2, TESK1, PITX2, PIK3CB, SIRT5, ZBTB16,
TACR2, SC5D, CTPS1, NAF1, PDZD4, MDM2, NEK9, FOXO1, FGFR1, RGS6, EPHA8, PBK, SOX10, CBLB, SH2D1A, UBBP4, PSPH, AKT1, AGO2, ISG15, ARL3, GNGT2, ITGB1, RASL11B, WWOX,
TUBGCP6, NDEL1, PIK3C2B, SMURF1, NDUFAB1, RASL12, MFAP2, NKX3-1, PDGFRB, PTPN11, PIM1, NEK5, STK10, RBM15B, SNX18, STAC3, MUC13, YAP1, MAP3K9, PARP10, EGFR, CBY3, ZNF12, DPH2, AARS1,
BUD23, CCND1, TBK1, WDTC1, SMARCD1, INS, GPN2, ESR1, GRAP, PLEC, SYK, RERGL, DROSHA, RHOBTB3, KRAS, MAPK9, RIT2, RPS6KA4, AGAP5, PTPRS, JCHAIN, LTK, BAG3, RAP1A, ACSS1,
SMG1, TOM1L2, SH2D2A, HSPB3, ALB, TYK2, ABCA9, IFIT1, GNG10, STAT1, UQCRC2, UBB, SHC1, MTCP1, KDM3A, HOXD10, SIRT7, ITCH, GNA15, KCNA4, NEDD4L, GNB2, ALK, LIPF, BRD4,
RND2, CAPZB, ATG16L1, XRCC6, GNG12, DAB2IP, NCK1, RABGGTA, PTPN12, ARL8B, LCK, KAT6B, HSPB2, TACR1, CDC42BPB, KSR2, RAP2C, RAB39A, STAT5B, NTRK1, RHOT1, CDC42BPA, SHPK, RCE1, HECW1,
RAC1, ERAS, ATP8A2, CCNA2, LRCH4, ARL1, SNX9, KSR1, SIDT2, CLTA, AMPH, MYC, EPHA1, AP3D1, GSK3B, OPN3, FGR, STK3, RGS7, AGO1, PRKX, NEK3, RERG, MAGI2, PRKCI,
BAALC, ARL16, UBC, SOX9, PACSIN2, LARS1, STXBP2, RHOC, NTRK2, FYN, RASL10B, SLC51A, SIDT1, BCAR1, IQGAP2, HSP90AA1, H4C8, KAT8, BIN1, ASPN, PTPRF, AURKA, APOD
